# cell morphogenesis (GO:0000902)

Organism: Caenorhabditis elegans
Source: WormEnrichr library GO Biological Process GeneRIF
Set type: genes linked to the term through PubMed papers that mention both

Genes (32):
- lin-22 (Helix-loop-helix protein lin-22)
- unc-6 (Netrin unc-6)
- sid-3 (Tyrosine-protein kinase sid-3)
- cam-1 (Tyrosine-protein kinase receptor cam-1)
- acn-1 (Inactive angiotensin-converting enzyme-related protein)
- cdc-42 (Cell division control protein 42 homolog)
- hmp-1 (Alpha-catenin-like protein hmp-1;Vinculin)
- kpc-1 (Furin-like protease kpc-1)
- elt-7 (Transcription factor elt-7)
- enu-3.1 (ENhancer of Uncoordination)
- apx-1 (Anterior pharynx in excess protein 1;Delta-like protein;EGF-like domain-containing protein)
- sur-2 (Mediator of RNA polymerase II transcription subunit 23)
- jnk-1 (Stress-activated protein kinase jnk-1)
- lin-1 (ETS domain-containing protein)
- lin-12 (lin-12/Notch intracellular domain)
- act-1 (Actin-1)
- vang-1 (Vang-like protein)
- let-7 (ncRNA)
- elt-2 (Transcription factor elt-2)
- mig-15 (Serine/threonine-protein kinase mig-15)
- nid-1 (Nidogen)
- clr-1 (Receptor-type tyrosine-protein phosphatase;protein-tyrosine-phosphatase)
- chin-1 (Chimerin 2)
- bed-3 (Zinc finger BED domain-containing protein 3)
- sax-7 (Fibronectin type-III domain-containing protein;Neuroglian)
- cdk-8 (Cyclin-dependent kinase 8)
- vhl-1 (von Hippel-Lindau tumor suppressor homolog)
- hmp-2 (Armadillo/beta-catenin-like repeat protein;Beta-catenin-like protein hmp-2)
- lin-17 (Frizzled-4)
- eff-1 (Protein kinase domain-containing protein)
- unc-52 (Basement membrane proteoglycan;Basement membrane-specific heparan sulfate proteoglycan core protein;Ig-like domain-containing protein)
- elc-2 (Elongin-C)
